Organism: Mus musculus
Source: miEAA, GO Annotations indirect mature

microRNAs (17):
mmu-let-7c-5p mmu-miR-122-5p mmu-miR-124-3p mmu-miR-132-3p mmu-miR-136-5p mmu-miR-149-5p mmu-miR-181a-5p mmu-miR-22-3p mmu-miR-223-3p mmu-miR-30e-5p mmu-miR-324-3p mmu-miR-362-5p mmu-miR-449a-5p mmu-miR-451a mmu-miR-669f-3p mmu-miR-709 mmu-miR-7b-5p

microRNA set: positive regulation of DNA methylation (GO:1905643)
